positive regulation of glycogen biosynthetic process (GO:0045725)
Homo sapiens, miEAA, GO Annotations indirect mature

microRNAs (471):
hsa-let-7a-5p, hsa-let-7b-5p, hsa-let-7e-5p, hsa-let-7f-2-3p, hsa-let-7f-5p, hsa-let-7g-5p, hsa-let-7i-5p, hsa-miR-1-3p, hsa-miR-100-5p, hsa-miR-101-3p, hsa-miR-103a-3p, hsa-miR-105-5p, hsa-miR-106a-5p, hsa-miR-106b-5p, hsa-miR-107, hsa-miR-10a-3p, hsa-miR-10b-5p, hsa-miR-1185-1-3p, hsa-miR-1185-2-3p, hsa-miR-1208, hsa-miR-1224-3p, hsa-miR-1225-5p, hsa-miR-1233-5p, hsa-miR-1236-3p, hsa-miR-1237-3p,
hsa-miR-1238-3p, hsa-miR-124-3p, hsa-miR-1248, hsa-miR-1252-3p, hsa-miR-125a-5p, hsa-miR-125b-5p, hsa-miR-126-3p, hsa-miR-1273h-5p, hsa-miR-1275, hsa-miR-1277-5p, hsa-miR-128-3p, hsa-miR-1288-5p, hsa-miR-129-5p, hsa-miR-1290, hsa-miR-1295b-3p, hsa-miR-1296-5p, hsa-miR-1301-3p, hsa-miR-1305, hsa-miR-130b-3p, hsa-miR-130b-5p, hsa-miR-133a-3p, hsa-miR-133b, hsa-miR-135a-5p, hsa-miR-137-3p, hsa-miR-138-5p,
hsa-miR-142-3p, hsa-miR-143-3p, hsa-miR-144-3p, hsa-miR-145-5p, hsa-miR-146a-3p, hsa-miR-147b-3p, hsa-miR-148a-3p, hsa-miR-148a-5p, hsa-miR-149-3p, hsa-miR-149-5p, hsa-miR-150-5p, hsa-miR-151a-5p, hsa-miR-151b, hsa-miR-152-3p, hsa-miR-155-5p, hsa-miR-15a-5p, hsa-miR-15b-5p, hsa-miR-16-2-3p, hsa-miR-16-5p, hsa-miR-17-5p, hsa-miR-184, hsa-miR-185-3p, hsa-miR-185-5p, hsa-miR-187-3p, hsa-miR-188-5p,
hsa-miR-18b-5p, hsa-miR-190a-3p, hsa-miR-190a-5p, hsa-miR-190b-5p, hsa-miR-1910-3p, hsa-miR-1914-3p, hsa-miR-1915-5p, hsa-miR-192-3p, hsa-miR-192-5p, hsa-miR-193a-3p, hsa-miR-193b-3p, hsa-miR-195-3p, hsa-miR-195-5p, hsa-miR-196a-5p, hsa-miR-196b-5p, hsa-miR-197-3p, hsa-miR-199a-3p, hsa-miR-19a-3p, hsa-miR-200b-3p, hsa-miR-200c-3p, hsa-miR-203a-3p, hsa-miR-206, hsa-miR-20a-5p, hsa-miR-20b-5p, hsa-miR-21-5p,
hsa-miR-210-3p, hsa-miR-211-3p, hsa-miR-2113, hsa-miR-214-5p, hsa-miR-219b-3p, hsa-miR-22-3p, hsa-miR-223-5p, hsa-miR-24-3p, hsa-miR-2681-5p, hsa-miR-2682-5p, hsa-miR-26a-5p, hsa-miR-26b-5p, hsa-miR-27a-3p, hsa-miR-27a-5p, hsa-miR-28-5p, hsa-miR-2861, hsa-miR-297, hsa-miR-299-3p, hsa-miR-29a-3p, hsa-miR-29b-3p, hsa-miR-29c-3p, hsa-miR-301a-5p, hsa-miR-301b-5p, hsa-miR-302a-3p, hsa-miR-302a-5p,
hsa-miR-302b-3p, hsa-miR-302c-3p, hsa-miR-302d-3p, hsa-miR-302f, hsa-miR-3065-5p, hsa-miR-30b-3p, hsa-miR-30c-1-3p, hsa-miR-30c-2-3p, hsa-miR-3117-5p, hsa-miR-3120-3p, hsa-miR-3122, hsa-miR-3153, hsa-miR-3160-3p, hsa-miR-3162-3p, hsa-miR-3163, hsa-miR-3173-3p, hsa-miR-3191-3p, hsa-miR-3191-5p, hsa-miR-3197, hsa-miR-32-5p, hsa-miR-3200-3p, hsa-miR-3202, hsa-miR-320a-3p, hsa-miR-320b, hsa-miR-320c,
hsa-miR-320d, hsa-miR-326, hsa-miR-329-3p, hsa-miR-330-5p, hsa-miR-335-5p, hsa-miR-338-3p, hsa-miR-339-3p, hsa-miR-33a-5p, hsa-miR-340-5p, hsa-miR-345-3p, hsa-miR-34a-5p, hsa-miR-34b-5p, hsa-miR-3609, hsa-miR-3613-3p, hsa-miR-362-3p, hsa-miR-3622a-3p, hsa-miR-365a-3p, hsa-miR-365b-3p, hsa-miR-3660, hsa-miR-3662, hsa-miR-3678-5p, hsa-miR-3689a-3p, hsa-miR-3689b-3p, hsa-miR-3689c, hsa-miR-3689d,
hsa-miR-3714, hsa-miR-374b-5p, hsa-miR-377-5p, hsa-miR-378a-3p, hsa-miR-378b, hsa-miR-378c, hsa-miR-378d, hsa-miR-378e, hsa-miR-378f, hsa-miR-378h, hsa-miR-378i, hsa-miR-379-3p, hsa-miR-382-3p, hsa-miR-382-5p, hsa-miR-383-5p, hsa-miR-384, hsa-miR-3909, hsa-miR-3912-5p, hsa-miR-3913-3p, hsa-miR-3913-5p, hsa-miR-3921, hsa-miR-3924, hsa-miR-3929, hsa-miR-3941, hsa-miR-3942-5p,
hsa-miR-409-3p, hsa-miR-411-3p, hsa-miR-412-3p, hsa-miR-421, hsa-miR-422a, hsa-miR-423-3p, hsa-miR-423-5p, hsa-miR-424-5p, hsa-miR-425-5p, hsa-miR-4263, hsa-miR-4273, hsa-miR-4284, hsa-miR-429, hsa-miR-4299, hsa-miR-4302, hsa-miR-4310, hsa-miR-4311, hsa-miR-4319, hsa-miR-432-5p, hsa-miR-4328, hsa-miR-4422, hsa-miR-4423-3p, hsa-miR-4428, hsa-miR-4429, hsa-miR-4447,
hsa-miR-4472, hsa-miR-4476, hsa-miR-4478, hsa-miR-4480, hsa-miR-4485-5p, hsa-miR-4487, hsa-miR-449c-5p, hsa-miR-4501, hsa-miR-4504, hsa-miR-4509, hsa-miR-450a-1-3p, hsa-miR-4517, hsa-miR-451a, hsa-miR-452-5p, hsa-miR-4521, hsa-miR-4523, hsa-miR-4524b-3p, hsa-miR-4525, hsa-miR-4526, hsa-miR-4533, hsa-miR-455-3p, hsa-miR-4638-3p, hsa-miR-4649-3p, hsa-miR-4653-5p, hsa-miR-4661-5p,
hsa-miR-4662a-3p, hsa-miR-4662a-5p, hsa-miR-4665-5p, hsa-miR-4676-3p, hsa-miR-4686, hsa-miR-4689, hsa-miR-4691-5p, hsa-miR-4703-5p, hsa-miR-4704-3p, hsa-miR-4707-5p, hsa-miR-4711-3p, hsa-miR-4717-3p, hsa-miR-4723-5p, hsa-miR-4728-3p, hsa-miR-4728-5p, hsa-miR-4732-3p, hsa-miR-4742-3p, hsa-miR-4744, hsa-miR-4746-3p, hsa-miR-4753-3p, hsa-miR-4753-5p, hsa-miR-4757-3p, hsa-miR-4768-5p, hsa-miR-4775, hsa-miR-4777-3p,
hsa-miR-4777-5p, hsa-miR-4779, hsa-miR-4786-5p, hsa-miR-4789-3p, hsa-miR-4789-5p, hsa-miR-4793-5p, hsa-miR-4796-3p, hsa-miR-4799-5p, hsa-miR-483-3p, hsa-miR-484, hsa-miR-485-5p, hsa-miR-489-3p, hsa-miR-494-3p, hsa-miR-495-3p, hsa-miR-495-5p, hsa-miR-496, hsa-miR-497-5p, hsa-miR-5003-3p, hsa-miR-5010-3p, hsa-miR-5010-5p, hsa-miR-5011-5p, hsa-miR-5047, hsa-miR-505-3p, hsa-miR-509-3p, hsa-miR-511-3p,
hsa-miR-518c-5p, hsa-miR-518d-5p, hsa-miR-518e-5p, hsa-miR-518f-5p, hsa-miR-5193, hsa-miR-5194, hsa-miR-5197-3p, hsa-miR-519a-5p, hsa-miR-519b-5p, hsa-miR-519c-5p, hsa-miR-519d-3p, hsa-miR-520c-5p, hsa-miR-520d-5p, hsa-miR-522-5p, hsa-miR-523-5p, hsa-miR-524-5p, hsa-miR-526a-5p, hsa-miR-526b-3p, hsa-miR-539-5p, hsa-miR-542-3p, hsa-miR-544a, hsa-miR-545-5p, hsa-miR-548aa, hsa-miR-548ah-5p, hsa-miR-548ap-3p,
hsa-miR-548as-3p, hsa-miR-548at-3p, hsa-miR-548ay-3p, hsa-miR-548b-3p, hsa-miR-548t-3p, hsa-miR-5579-3p, hsa-miR-558, hsa-miR-5580-3p, hsa-miR-5587-3p, hsa-miR-567, hsa-miR-568, hsa-miR-5698, hsa-miR-570-3p, hsa-miR-5701, hsa-miR-574-5p, hsa-miR-576-5p, hsa-miR-582-5p, hsa-miR-590-3p, hsa-miR-590-5p, hsa-miR-603, hsa-miR-605-3p, hsa-miR-6072, hsa-miR-6078, hsa-miR-6079, hsa-miR-6086,
hsa-miR-612, hsa-miR-6134, hsa-miR-615-5p, hsa-miR-625-3p, hsa-miR-625-5p, hsa-miR-627-3p, hsa-miR-628-5p, hsa-miR-629-5p, hsa-miR-637, hsa-miR-6499-3p, hsa-miR-6503-3p, hsa-miR-6504-3p, hsa-miR-6508-5p, hsa-miR-6511a-5p, hsa-miR-6513-5p, hsa-miR-6514-3p, hsa-miR-6515-3p, hsa-miR-6516-5p, hsa-miR-654-3p, hsa-miR-660-3p, hsa-miR-663b, hsa-miR-665, hsa-miR-670-3p, hsa-miR-670-5p, hsa-miR-6719-3p,
hsa-miR-6730-3p, hsa-miR-6731-5p, hsa-miR-6733-3p, hsa-miR-6733-5p, hsa-miR-6738-5p, hsa-miR-6739-3p, hsa-miR-6739-5p, hsa-miR-6749-3p, hsa-miR-6758-3p, hsa-miR-6763-3p, hsa-miR-6764-3p, hsa-miR-6765-5p, hsa-miR-6767-3p, hsa-miR-6768-3p, hsa-miR-6771-3p, hsa-miR-6778-5p, hsa-miR-6779-5p, hsa-miR-6780a-5p, hsa-miR-6784-3p, hsa-miR-6785-5p, hsa-miR-6786-5p, hsa-miR-6788-5p, hsa-miR-6790-3p, hsa-miR-6792-3p, hsa-miR-6795-5p,
hsa-miR-6799-5p, hsa-miR-6802-3p, hsa-miR-6807-5p, hsa-miR-6808-5p, hsa-miR-6811-3p, hsa-miR-6817-3p, hsa-miR-6821-3p, hsa-miR-6824-3p, hsa-miR-6833-3p, hsa-miR-6834-3p, hsa-miR-6835-3p, hsa-miR-6838-5p, hsa-miR-6840-3p, hsa-miR-6847-3p, hsa-miR-6851-5p, hsa-miR-6852-3p, hsa-miR-6862-3p, hsa-miR-6866-3p, hsa-miR-6867-5p, hsa-miR-6868-3p, hsa-miR-6869-5p, hsa-miR-6870-5p, hsa-miR-6873-3p, hsa-miR-6876-5p, hsa-miR-6878-5p,
hsa-miR-6880-5p, hsa-miR-6881-5p, hsa-miR-6883-5p, hsa-miR-6884-5p, hsa-miR-6887-5p, hsa-miR-6891-3p, hsa-miR-6891-5p, hsa-miR-6893-5p, hsa-miR-7-5p, hsa-miR-708-5p, hsa-miR-7106-5p, hsa-miR-7108-3p, hsa-miR-7110-3p, hsa-miR-7111-5p, hsa-miR-7156-3p, hsa-miR-7156-5p, hsa-miR-7157-5p, hsa-miR-7159-5p, hsa-miR-7160-5p, hsa-miR-744-3p, hsa-miR-744-5p, hsa-miR-760, hsa-miR-7845-5p, hsa-miR-7847-3p, hsa-miR-7849-3p,
hsa-miR-7977, hsa-miR-8067, hsa-miR-8077, hsa-miR-8080, hsa-miR-8084, hsa-miR-8085, hsa-miR-8485, hsa-miR-877-3p, hsa-miR-877-5p, hsa-miR-887-5p, hsa-miR-892c-3p, hsa-miR-9-3p, hsa-miR-92a-2-5p, hsa-miR-92a-3p, hsa-miR-92b-3p, hsa-miR-92b-5p, hsa-miR-93-5p, hsa-miR-940, hsa-miR-942-5p, hsa-miR-98-5p, hsa-miR-99a-5p
